# Frontal pole, layer 1

Organism: Mus musculus
Source: Enrichr library Allen Brain Atlas
Set type: genes expressed above or below the brain average in a brain structure
Resource: http://www.brain-map.org/

Up-regulated or higher (301):
Abca13 Abcd3 Acrv1 Actl7b Adamdec1 Adamts19 Add3 Adgrf1 Adgrf4 Adhfe1 Aipl1 Alx3 Angpt1 Ankrd1 Apoa1 Apold1 Arhgap10 Art1 Asb15 Asb7 Atrx Aurkc Bard1 Bcl2l13 Bdkrb1
Bicc1 Bmp1 Bnipl Bola1 Bpi Bpifb4 Bsdc1 C10ORF2 C11ORF84 C11ORF96 C14ORF180 C15ORF40 C18ORF54 C1d CALML5 Capn6 Carmil1 Ca3 Casc3 Casp2 Cct6b Cd300ld Cd3g Cd69 Cd79b
Cdc26 Cdca8 Cdhr1 Cdk15 Cdt1 Cebpe Cetn1 Chd1l Chic2 Chst14 Ciao2a Ckap5 Cldn7 CLEC18B Clec7a Cpa6 Crybg3 Csf1r Csn2 Ctdp1 Ctnnd2 Cyp20a1 Dapp1 DAZ2 Dclre1c
Ddo Dennd4c Derl3 Dhx40 Dolpp1 Dpep2 Dpp4 Dpy19l2 Dpys Dsg1a Dusp2 Dusp23 Eapp Echdc2 Edn2 Efna4 Egln1 Eomes Ep300 Epc1 Epha3 Eri1 Espnl Fam124a Fam180a
Fancc Fat4 Fbxl7 Fcrl5 Ffar3 Fgfbp1 Fhit Figla Filip1l Ftmt Gabrr1 Gcnt1 Ghdc Gli3 Gng4 Gngt1 Gp1bb Gpr158 Gstcd H1f3 Has2 Haus6 Hgd Hlx Hnf4g
Hpgds Hsd17b6 Hspa13 Ifitm3 Ikzf4 Il13ra2 Il17d Il1rn Il20rb Il2ra Impdh1 Irf8 Kank3 Kcnb2 Kcnv1 Kel KIF4A Klk12 Klk9 Krtdap Lgr5 Lgr6 Lipt1 Llph Lmln
Lrfn3 Lrrc30 Lrrc55 Lrtm1 Lsm1 Lypd5 Mageh1 Map3k1 Map3k10 Med11 Mitf Ms4a13 Msln Mst1 Mst1r Mto1 Muc15 Mycbp Myo1g Nanog Ncapg2 Nectin3 Neil1 Nfkb2 Nhlh1
Nlrp9b Nmb Noazfp Nos2 Npffr2 Nphp1 Tec Nt5e Nubpl Or10w1 Or2v2 OR4C45 Or4d6 OR7C1 Or9q1 Ormdl1 Otop2 Otx1 Oxsm Padi4 Pcdha6 Pcdhb5 Pcdhgb7 Pclo Pgk2
Pirt Pkn2 Plb1 Pnlip Pof1b Popdc2 Ppef1 Ppp3cc Prdm1 Prkcsh Prr15l Prss27 Pusl1 Rab44 Rad1 Raph1 Rasa2 Rasa4 Rbbp9 Rbm44 Rgr Ripk2 Rln3 Rnf146 Rragd
Rsbn1 S1pr3 Sack1b Sdr42e1 Sele Selp Sgsm3 Sh3bgrl3 Sh3pxd2a Six5 Slc15a3 Slc16a3 Slc16a5 Slc22a8 Slc35f2 Slc37a1 Slc9a5 Slc9a9 SLCO1A2 Slco4c1 Slf1 Slpi Smad6 Smurf2 Snapc2
Sntg2 Sox4 Sp8 Spaca4 Stard8 Steap3 Syk Syngr4 TAS2R10 Tbx6 Tceal7 Tes Tfpi2 Tgfbr2 Tgm6 Thbd Tlnrd1 Tlr2 Tmem121 Tmem179b Tmem229a Tmem40 Tmprss7 Tnfaip8 Tnfrsf19
Tnnc1 Trdn Trp53inp1 Trpm1 Trpm5 TTC30A Tubgcp6 Tulp3 Tut4 Ugt2a1 Vsig2 Wdr48 Wdr54 Wnt2 Zbtb12 Zbtb41 Zc3h12d Zfp36l2 Zfp503 Zfp64 Zmynd15 ZNF471 ZNF558 ZNF658 ZNF799
Zscan12

Down-regulated or lower (300):
Cct7, Pacs2, Sox10, Slc19a1, Rab30, Mrps22, Cdo1, Rrp12, Dennd5a, Gpr137, Fzd8, Ppp2r1a, Picalm, Dusp26, Sst, Gas1, Setd7, Acta1, Avpi1, Itsn1, Dgkq, Skp1, Sf3b2, Gnpat, Ecel1,
Ndufs8, Rec8, Rpl19, Pnpo, KIAA0930, Rab27b, Stk25, Phf14, Tmem9, Uckl1, Col6a2, Vps37c, Zdhhc20, Hectd2, Pgam1, Llgl1, Ina, Bsg, Tmed4, Olig1, Mtrr, Csnk1e, Wnt1, Cd248, Grina,
Dip2a, Hoxd9, Ddx39b, Hnrnpd, Klhdc10, Atp5po, Mapk9, Sema7a, Mapk8ip2, Rbm6, Specc1, Uqcrc1, Tifab, Nrsn2, Sez6l2, Clic6, Washc1, Ndufs1, Stmn3, Mfsd6, Slc30a9, Ssr1, Ndufv2, Slc25a12, Ctps1,
Cds2, Mbp, Rabac1, Mtss2, Fez1, Rpn2, Cpsf3, Insig1, Mrps35, Slc9a7, Acsl3, Slit2, Sema5b, Anapc4, Stmn4, Ddx5, Pafah1b1, Psmc1, Ik, Dnajc6, Nefh, Abhd12, Slc38a1, Exosc7, Rpl5,
Zcwpw2, Csnk1g2, Anln, Ndrg2, Tuba1b, Tmem242, Ankrd34b, Mecp2, Rbm38, Csrp1, Daam2, Pdk3, Galnt6, Rela, Ube2j1, Actr10, Irak1, Ndrg1, Glrb, Chga, Armc9, Gnas, Gatm, Cfdp1, Cttnbp2nl,
Sirt2, Rps8, Slc25a3, Vdac3, Ripply3, Map2k6, Fig4, Abhd14b, Gps1, Higd2a, KIAA0020, Resp18, Cd99l2, Qdpr, Calr, Scarb2, G3bp2, Hagh, Ralgds, Aatk, Adam23, Ttc3, Cacna1g, Ap2s1, Ppp1r9a,
Kif5b, Rabl2, Lrpprc, Mobp, Rogdi, Nars1, Ran, Aldh1l1, Ankrd24, Blmh, Ngdn, P3h4, Enpp5, Pstpip2, Park7, Ddx39a, Cd81, Eef2, Donson, Rps7, Rcan3, Arrdc3, Sacm1l, Rap1gap, Tnfrsf21,
Atxn2l, Fgfr2, Slc39a14, Atp5f1a, Klhl24, Rpn1, Fam162a, Dlx3, Polr2m, Sar1b, Plp1, Gas6, Jun, Rps24, Omg, Gabarap, Stim1, FAM127C, Ifnar1, Edf1, Plscr3, Mrpl20, Clspn, Cd82, Mrpl39,
Ndn, Gltp, Rpl35a, Glra2, Kndc1, Vps53, App, Klf7, Ptges3, Sdha, Endod1, Idh3a, Sema6d, Glo1, Usp24, Gak, Gfi1b, Atxn10, Ddi2, Gprasp1, Nfx1, Mag, Klc2, Rnf208, Syt2,
Gfra1, Tecr, Tmem50b, Jam3, Crlf2, Slc27a4, Brd8, Ccdc137, Atp5mc3, Atg4b, Kazn, Ece2, Fam98c, Hspd1, Osbpl6, Pllp, Cryab, Ank1, Atp6v1e1, Haghl, Hmox2, Gpr37, Mns1, Rnf130, Rbck1,
Ank, Gramd1a, Armcx1, Mog, Cldn11, Lynx1, Pcyt2, Fasn, Fbrs, Pak3, Pcyox1, Scnn1g, Fkbp4, Vps28, Tspan2, Ttyh2, C6ORF203, Ubqln1, Ghitm, Uchl1, Banf2, Tppp3, fh, Tspan3, Prnp,
Trpc4ap, Rabepk, Igfbp2, Ndufv3, Sgk1, Cstf2, Slc44a1, Hgsnat, Atp5if1, Ubl5, Eno2, Septin7, Lamp1, Mpnd, Plekhh1, Peg3, Pdcl3, Mrps31, Mkln1, Nop56, Nipsnap2, Nap1l2, Cenpf, Rpl13a, Gnb2
